# intrahepatic cholestasis of pregnancy 3

Organism: Rattus norvegicus
Source: Alliance of Genome Resources disease annotations
Evidence codes: IEA electronic annotation

An intrahepatic cholestasis of pregnancy characterized by autosomal dominant inheritance that has material basis in mutation in the ABCB4 gene on chromosome 7q21.

Associated genes (1):
- Abcb4 (ATP binding cassette subfamily B member 4): implicated via orthology, IEA based on ABCB4 (Hsa)

Identifier: DOID:0070229
Synonyms: ICP3; pregnancy related cholestasis 3
Parent terms: is a autosomal dominant disease; is a intrahepatic cholestasis of pregnancy
